GO term: L-asparagine, sodium:proton antiporter activity
Species: Canis lupus familiaris
Database: Gene Ontology annotations
Description: Enables the transfer of a solute or solutes from one side of a membrane to the other according to the reaction: H+(in) + L-asparagine(out) + Na+(out) = H+(out) + L-asparagine(in) + Na+(in).
Identifier: GO:0140831
Parent terms: is a L-asparagine transmembrane transporter activity; is a sodium:proton antiporter activity; is a amino acid:monoatomic cation antiporter activity
Aspect: molecular function
Evidence codes: IEA electronic annotation

Genes annotated directly (1):
- SLC38A3 (solute carrier family 38 member 3): enables, IEA
